Organism: Homo sapiens
Source: miEAA, NPInter mature

microRNAs (4):
hsa-miR-106a-3p, hsa-miR-19b-1-5p, hsa-miR-301b-3p, hsa-miR-330-3p

microRNA set: ERI3-IT1
